Organism: Bos taurus
Source: Gene Ontology annotations
Aspect: biological process
Evidence codes: IBA biological aspect of ancestor; IEA electronic annotation; ISS sequence or structural similarity

Genes annotated directly (5):
- RANBP1 (RAN binding protein 1): involved in, IBA
- RANGAP1 (Ran GTPase activating protein 1): involved in, IBA; IEA
- RANBP2 (RAN binding protein 2): involved in, IBA; IEA
- LSG1: involved in, IEA; ISS
- RITA1 (RBPJ interacting and tubulin associated 1): involved in, IEA; IBA

Genes annotated directly: involved in, IEA (6):
ATXN1, TPR, HNRNPA1, IPO13, LZTS2, NEMF

Further genes annotated to more specific terms (81):
- ALYREF
- BUD23 (BUD23 rRNA methyltransferase and ribosome maturation factor)
- CHP1 (calcineurin like EF-hand protein 1)
- CSE1L (chromosome segregation 1 like)
- DDX19A (DEAD-box helicase 19A)
- DDX25 (DEAD-box helicase 25)
- DDX39B (DExD-box helicase 39B)
- E1BCL3
- EGR2 (early growth response 2)
- EIF4A3 (eukaryotic translation initiation factor 4A3)
- EIF4E (eukaryotic translation initiation factor 4E)
- EIF6 (eukaryotic translation initiation factor 6)
- ENY2
- FMR1 (Fragile X messenger ribonucleoprotein 1)
- FYTTD1 (forty-two-three domain containing 1)
- G5E619
- GLE1
- HNRNPA2B1
- LOC132344734
- LOC132346044
- LOC615581
- LOC785244
- LTV1 (LTV1 ribosome biogenesis factor)
- MAGOH (mago homolog, exon junction complex subunit)
- MCM3AP (minichromosome maintenance complex component 3 associated protein)
- NCBP1
- NCBP2
- NCBP3
- NMD3
- NPM1 (nucleophosmin 1)
- NUP107 (nucleoporin 107)
- NUP133 (nucleoporin 133)
- NUP153 (nucleoporin 153)
- NUP155 (nucleoporin 155)
- NUP160 (nucleoporin 160)
- NUP214 (nucleoporin 214)
- NUP62 (nucleoporin 62)
- NUP85 (nucleoporin 85)
- NUP88 (nucleoporin 88)
- NUP93 (nucleoporin 93)
- NUP98 (nucleoporin 98 and 96 precursor)
- NXF1
- NXF2
- NXF3
- NXT1
- NXT2
- PABPN1
- PCID2 (PCI domain containing 2)
- PHAX
- PKD1 (polycystin 1, transient receptor potential channel interacting)
- POLDIP3 (DNA polymerase delta interacting protein 3)
- POM121C (POM121 transmembrane nucleoporin C)
- RAE1
- RAN (RAN, member RAS oncogene family)
- RANBP17 (RAN binding protein 17)
- RANBP3 (RAN binding protein 3)
- RANBP3L (RAN binding protein 3 like)
- RBM15B (RNA binding motif protein 15B)
- RBM33 (RNA binding motif protein 33)
- RPS15 (ribosomal protein S15)
- SARNP (SAP domain containing ribonucleoprotein)
- SDAD1 (SDA1 domain containing 1)
- SEM1 (SEM1 26S proteasome subunit)
- SFN (stratifin)
- SRSF3 (serine and arginine rich splicing factor 3)
- STRADA (STE20 related adaptor alpha)
- STRADB (STE20 related adaptor beta)
- TGFB1 (transforming growth factor beta 1)
- THOC1 (THO complex subunit 1)
- THOC2 (THO complex subunit 2)
- THOC3 (THO complex subunit 3)
- THOC5 (THO complex subunit 5)
- THOC6 (THO complex subunit 6)
- THOC7 (THO complex subunit 7)
- XPO1 (exportin 1)
- XPO4 (exportin 4)
- XPO5 (exportin 5)
- XPO6 (exportin 6)
- XPO7 (exportin 7)
- XPOT (exportin for tRNA)
- ZC3H11D (zinc finger CCCH-type containing 11D)

GO term: nuclear export
The directed movement of substances out of the nucleus.
Identifier: GO:0051168
Synonyms: export from nucleus; nucleus export; substance nuclear export
Parent terms: is a nucleocytoplasmic transport
Child terms with annotated genes: ribosomal subunit export from nucleus (15); RNA export from nucleus (59); protein export from nucleus (20)
